microRNA set: NONHSAG000545
Species: Homo sapiens
Database: miEAA, NPInter precursor

microRNAs (1):
- hsa-mir-451a
